microRNA: hsa-miR-300
Species: Homo sapiens
Database: DIANA-TarBase v9

Targets supported by Luciferase Reporter Assay (7):
- OCLN (occludin)
- TWIST1 (twist family bHLH transcription factor 1)
- ID2 (inhibitor of DNA binding 2)
- SOX9 (SRY-box transcription factor 9)
- BMI1 (BMI1 proto-oncogene, polycomb ring finger)
- MYC (MYC proto-oncogene, bHLH transcription factor)
- SOX2 (SRY-box transcription factor 2)

Targets supported by PAR-CLIP (20):
- BBX (BBX high mobility group box domain containing)
- BCLAF1 (BCL2 associated transcription factor 1)
- CD81 (CD81 molecule)
- DCAF8 (DDB1 and CUL4 associated factor 8)
- DLX2 (distal-less homeobox 2)
- HOXA10 (homeobox A10)
- ID4 (inhibitor of DNA binding 4)
- KHDC4 (KH domain containing 4, pre-mRNA splicing factor)
- LBR (lamin B receptor)
- LSM14A (LSM14A mRNA processing body assembly factor)
- MBNL1 (muscleblind like splicing regulator 1)
- NUFIP2 (nuclear FMR1 interacting protein 2)
- PARP16 (poly(ADP-ribose) polymerase family member 16)
- PRICKLE4 (prickle planar cell polarity protein 4)
- PTGES3 (prostaglandin E synthase 3)
- RHOB (ras homolog family member B)
- SETD7 (SET domain containing 7, histone lysine methyltransferase)
- SRSF1 (serine and arginine rich splicing factor 1)
- TNRC6C (trinucleotide repeat containing adaptor 6C)
- XBP1 (X-box binding protein 1)
